# one-carbon metabolic process

Organism: Candida tropicalis MYA-3404
Source: Gene Ontology annotations
Aspect: biological process
Evidence codes: IEA electronic annotation

The chemical reactions and pathways involving the transfer of one-carbon units in various oxidation states.

Genes annotated directly (1):
- SAH1 (adenosylhomocysteinase): acts upstream of or within, IEA

Identifier: GO:0006730
Synonyms: one carbon metabolic process; one carbon metabolism; one-carbon metabolism; one-carbon transfer metabolic process; one-carbon transfer metabolism
Parent terms: is a small molecule metabolic process
